GO term: intermediate conductance calcium-activated potassium channel activity
Species: Mus musculus
Database: Gene Ontology annotations
Description: Enables the transmembrane transfer of potassium by a channel with a unit conductance of 20 to 85 picoSiemens that opens in response to stimulus by internal calcium ions. Intermediate conductance calcium-activated potassium channels are more sensitive to calcium than are large conductance calcium-activated potassium channels. Transport by a channel involves catalysis of facilitated diffusion of a solute (by an energy-independent process) involving passage through a transmembrane aqueous pore or channel, without evidence for a carrier-mediated mechanism.
Identifier: GO:0022894
Synonyms: IK calcium-activated potassium channel activity; IK KCa channels; intermediate conductance KCa channels
Parent terms: is a calcium-activated potassium channel activity
Aspect: molecular function
Evidence codes: IBA biological aspect of ancestor; IDA direct assay; IEA electronic annotation; ISO sequence orthology

Genes annotated directly (1):
- Kcnn4 (potassium intermediate/small conductance calcium-activated channel, subfamily N, member 4): enables, IDA PMID:20884616; IDA PMID:9705284; IBA; ISO; 1 more
